Gene set: r9 part of basomedial reticular formation
Species: Mus musculus (genes given as human orthologs)
Database: Harmonizome dataset Allen Brain Atlas Adult Mouse Brain Tissue Gene Expression Profiles
Set type: tissue
Association: gene-tissue associations by differential expression of gene across tissues
Measurement: gene expression by in situ hybridization

High expression (1106):
GALNT12, HARS2, DNAJA1, MTAP, MSH6, ZNF408, KLHL15, LCMT2, SELENOV, MARCHF10, SLC25A25, FGF13, TLE6, TANGO6, TWNK, STRAP, PLK1, EGLN3, MED8, TADA3, CENPK, TGM5, PPP2R1B, SDHD, ELF4,
PHF20, PTDSS1, ATP5F1A, PSMB6, SPOPL, SPATA7, AGPAT3, POLR2B, TMED5, PASK, FAM209B, CCT8, MTF2, VRTN, ATP6V0B, HSPB1, GUK1, LAMTOR2, COX6A1, TMEM160, SLC39A9, PPM1A, EEF2, PEX11B, JKAMP,
EDIL3, CCDC66, TMF1, SACK1H, KLHL12, UBE2O, OR52L1, TIMM22, RIT1, KCP, ST3GAL3, BPNT2, PLXNA3, THOC5, ZNF251, FXR1, RAN, ZNF513, DHRS13, SACK1E, WDR81, TNFRSF21, ATP6V1B2, SUPT3H, BDP1,
CTSW, UGCG, UBQLNL, DISP2, CAST, ATP5PB, LIPT2, BARX2, ZFP41, STX17, MC3R, NDUFAF2, PTAFR, STARD4, LIN52, YARS1, MEA1, CCDC43, GPR37, CIMAP1A, RBM3, TINAG, ST8SIA4, KANSL2, DUT,
ABCC2, CEPT1, AURKA, ZNF628, RAB11FIP5, ETV3, FAM174A, TLN1, SEC16B, RBBP5, NPC1L1, SNX22, MDGA1, NOC3L, B4GALNT2, ELMOD3, FAM221A, SMAP2, NPVF, ADCY3, ADTRP, TMEM230, BTD, RUNX1, PPP2R3C,
TADA2B, SLC35B2, RAX, MRPS2, FAM170B, IL12RB1, CEP164, GPRIN2, HGH1, LGALS1, MMP19, ASB2, ABCB11, MTREX, UTP3, CCKAR, RAB3GAP2, GALNT15, PREP, AIFM2, FAM170A, ARHGAP44, GUCY1A2, MAPK9, SACM1L,
PTPRT, CEP57, GNG11, KREMEN2, SAXO1, IHO1, CPN2, YWHAH, PRSS38, TRAPPC1, CPAP, CHODL, CD80, WASHC1, CCDC47, TEDC2, PADI2, SLC5A1, SEPTIN4, PFKM, FIG4, SPRR1A, SH3BP5L, SLCO2A1, C6orf15,
DCST1, MTMR3, TMC4, ABTB2, CNIH3, SHOX2, ERMP1, NDRG3, VSX2, ACAD9, RASGRP3, CRADD, CSTB, RSPO3, PDK3, DEXI, VNN1, CHM, XK, SPMAP2, ZMYND8, FECH, REEP5, TASL, ADIPOR2,
KPNB1, UBE3C, DDR1, CDC5L, TIMM23, DAZAP2, TMUB2, PREB, LAMP1, CPSF2, TTC1, COPG2, LAYN, SFN, SRXN1, TRAF5, TRPV1, VDAC3, TAAR2, H3C8, SPOCK2, SPRYD3, ANKRD55, TTC9, CTBP1,
TSGA10, SULT4A1, CLASP1, ZMAT3, PLD5, APP, ESS2, OR6S1, RCL1, COX4I1, PIAS4, PRDM10, EIF5, ZBTB6, RTKN2, ZNF341, PTK7, DSE, GDF15, ESD, TTC27, OXSR1, NT5M, GAB1, BMPR2,
NLRP3, TUBB1, HSF4, BIN3, MCM9, LY75, NDUFA9, UBR4, TMPRSS5, UROD, PTPN18, OLFM4, ZNRD2, DNAJB7, GPSM3, NUDCD1, POLR1C, SNCG, TTBK2, TTC34, BECN1, SIN3A, LIPI, ZNF786, TMEM114,
SNAP29, TEX28, UCK1, CNDP1, GPER1, MORF4L1, APOL6, PGF, MARCHF5, ATP6V1H, ELOVL1, ABCB8, FGF1, PDE8A, NCS1, GTF3C6, SLC38A2, C17orf75, SNAP91, HMBOX1, RANBP1, FUT4, SLC34A1, DHRS9, PNPLA7,
AIF1, OPTN, GIMAP8, LRRC34, APAF1, BIVM, SLC35B4, PDPN, POLR3A, KRT32, CASP8AP2, INSIG1, GBE1, MR1, RBKS, TLK2, NIPAL4, NLRP2, NUS1, LYPLA1, HLX, SLC6A15, MLXIP, EIF3F, DENND2C,
OVCA2, SPEN, UBA3, ZC3HAV1L, TBC1D19, SNX6, ITGA3, HOXB13, HDHD3, HGS, ITGA11, TRAPPC8, TRAF7, ABHD10, COA3, SLCO3A1, ACTA2, TRAK1, SPATA3, GEMIN5, MINDY1, TCFL5, FOXI2, CCER1, HAX1,
HMGA1, ORC3, ADAM19, MEOX1, SOAT2, IL20RA, CAVIN2, DPYSL4, NDUFB2, MED19, PPP1R14D, DDX1, FBXO28, TIE1, NRG3, NEURL4, REG3G, PNRC1, ZBTB42, KCNK10, SHOC2, RELB, KCNG1, DIP2A, PLBD2,
SAMD11, GSR, PARPBP, P2RX3, SLC25A31, BACH2, AGPAT2, F11, RARA, ABCA2, NDUFS8, EEA1, IRAK1, PDLIM2, POU4F3, GOT1, C10orf71, DLX5, APC2, ANKRD46, FDXACB1, TSSC4, PRSS42P, HELZ, YWHAG,
SDR39U1, VCPIP1, MYPOP, TMEM52B, PRDM2, CHP1, TMEM60, ENTREP1, RUSF1, OGFOD3, CDC50B, GNAT1, PIGW, MAST4, RNF222, STK32A, ARHGEF17, SMIM12, NDUFAF1, PLCE1, PHB1, NCDN, MCF2, ALX1, TMEM63A,
NRCAM, SYNC, ZNF235, GLT1D1, CNTN2, NME5, MGAT2, SFRP1, ATP6V1E1, ANLN, CCDC61, GJB1, SCAP, ELP3, COPS6, HECTD2, C1GALT1C1, ELOC, MOCS2, YPEL4, MRPL19, STC1, SIRT2, RGN, CRYAB,
OXA1L, TSHB, SFRP2, GP9, PIP5KL1, AVL9, MTCH1, BBC3, MRPL22, SCAMP3, BAZ2B, VEGFB, ABCC5, ATRAID, NUCB1, FKTN, CLDN11, LRRIQ4, AQR, ESYT1, DEFB116, P2RX6, CDC50A, WNT8B, EXOG,
FBXW9, YEATS2, CD46, MAP3K20, MMAA, PLP1, SFMBT2, KERA, USP35, TGFB3, SLC22A15, DTX1, ADCY7, DYNC1LI2, MED31, SEZ6L2, MTCL3, VAMP1, DERL3, BEX3, UBE2V2, EIF3G, DCN, RUNDC1, ERAS,
BDKRB2, PATL2, MAEA, BIN1, SPATA32, MSN, NOX1, TMEM201, DPH2, H1-8, PYGO2, APBB2, SLU7, RAP2C, OSCP1, WDR70, CADM4, TOP2A, HSCB, PLA2G6, LDLR, SELENOI, DTD1, ZC2HC1A, LRRC49,
TUBGCP6, GRAMD2B, CBX8, KRT4, DIS3L, CCL17, RND2, FAM217B, FOLR2, ZW10, FAM124B, MSH5, ME1, FMN1, NTF4, PTGDR2, C3orf52, CDC42BPB, CDKN2B, ELAVL2, MEN1, CCDC90B, CHMP2A, PSMA5, COPS9,
GRB14, NFE2L2, LRRC8C, LRRC8A, EPC1, NDUFC1, BRAT1, MROH1, MRPL46, METTL26, MDFIC, KCNJ12, ABCA7, FBXO44, FANCA, TAF13, ARMCX5, CRYGS, PIRT, LYNX1, SGO2, PLEKHS1, SLC27A2, TMT1A, TAT,
MRPL4, MBD4, SPESP1, NDUFAF5, GPATCH8, KAT7, MC4R, NUDT18, GREB1, PTS, MCRIP2, PCYT1B, SLC25A3, SYT8, VPS35L, MOG, CRH, LGSN, ANAPC2, ECSIT, KLF1, BBS2, ZNF474, HSPA12B, RPL12,
ATP2A2, GATAD1, SLC25A11, RIPK2, YPEL5, NXPE3, BPIFA3, GBA1, PIEZO1, FRMPD1, IL21, GJD2, PALB2, ZNF665, PMEL, ZFTRAF1, UTP6, PKD1L2, HACD1, PPIP5K2, MON1A, KRT35, CCDC92, WDR7, MOK,
CALCB, ADHFE1, GGT6, L3HYPDH, CDA, SCARB1, TRIP13, HUS1, XTBD1, CENPP, HTR2A, TEX55, DENND5A, IKZF1, TLCD3A, COG6, FBXO27, SLC6A9, CYBC1, STAT1, ARL2, LHX4, MRPL54, PLEKHM1, RPUSD4,
FGF20, IRF9, SNRPD2, SLC10A6, MOGAT1, SERPINA3, DOK4, ATP2C2, CRIPT, SLC38A12, ELAC2, JAK3, IKZF2, SPARCL1, SCNN1G, MTMR2, RABEP2, CD5, KIF3A, SGCB, FJX1, TBX21, GSN, SLC15A3, LIG3,
KGD4, TMEM192, MAP4K5, ODF2L, FAM217A, PLLP, LRP11, M6PR, DMP1, RIMS4, DRC10, EIF3J, TMEM139, SUPT4H1, BMPR1B, NODAL, NACC1, EIF3D, MYO1F, UNC93A, C1orf210, SLC35F6, GPN3, CRAT, FGGY,
TP53BP2, PDHA1, INPP5F, CMPK2, HERC6, CENPL, MYC, CCL3L3, SEC24A, MSH3, TMEM43, SYN3, FIMP1, CIDEB, VDR, XPNPEP2, CD300LG, IGF2R, PRPSAP2, ANKRD35, ACP6, RPP14, LAX1, DRAP1, TRMT112,
ZNF750, CAPZA1, MORC3, PRKRA, MMP27, PRLHR, ALG9, TRMT11, AKAP11, SLC27A4, HK1, ASB1, CHCHD4, ATG4B, GRIN3B, SLC25A5, SOX10, NFATC2IP, KLHL26, MAD1L1, NALF1, BORCS8, MYB, CABP2, TCF25,
PKIG, C2orf42, RASSF5, LGR5, APBB3, LRRC15, FDPS, LSAMP, XCL1, TSPAN17, ZNF579, NME2, SNX32, ARID4B, VAPA, C16orf78, ANO2, SAG, PCYT1A, FBXO17, SEMA5B, PPP1R11, CATSPER2, C1orf53, LRRC8E,
HOGA1, SPNS3, NPLOC4, QKI, RAB29, CIAPIN1, MAML3, MRPS22, G6PD, OLIG3, DNASE1L1, GTF3A, PHLDB2, TSC22D4, ZNF18, TAS2R4, MAP2K2, ARHGDIG, LOXL3, IFT74, EPGN, ASPN, BCL2L12, PIP4P2, LRMDA,
EPPK1, PRPH2, SMARCA2, AKT1S1, TMEM250, SMPD1, PLEKHM3, SLC25A34, GDAP2, REEP1, DMWD, PDE7A, NUP133, FRS3, TAFA5, CSDE1, USP50, ATP5MF-PTCD1, KNSTRN, SLC10A5, RBM19, UBFD1, DUS4L, SCRN3, TULP4,
IFT88, PSENEN, SURF1, WNT2B, PURG, MIF, TSC22D1, C1QTNF6, PTPRCAP, SMTNL2, MTBP, CYP26B1, TMEM127, FILIP1L, EIF1B, SPACA7, EDEM1, GPX7, S100B, ZFYVE16, TAS2R38, OR52B2, LVRN, REM1, AKAP6,
P3H1, PRODH2, FGF19, RTL3, GTF2B, AOX1, MLLT11, PTCRA, DNAH11, USO1, TBC1D4, PPCS, KLHDC10, CDCA4, ATMIN, ART3, GMFB, KLHDC2, NCOA4, KIF1A, KAT8, TRAP1, BTBD1, ZDHHC13, COPB2,
DAP3, FSD1, COX7B, EFNA3, CD3E, BLTP3A, SAMHD1, DNAJB12, DCAF8, GPR45, PLAAT3, FASTKD2, NRBP1, VSIG1, ATP13A2, CLYBL, TMEM62, MGST3, UCHL1, ITPK1, SYCP3, ODR4, OR4M1, POU2F1, LSM14B,
CLPTM1L, KLK6, USP42, C2CD2, OLIG2, ACYP2, PEX5L, NAPG, RPS16, RPS6, SEPHS1, COPRS, RAG2, KPNA1, PAM16, KXD1, TPR, GPATCH2L, TPRKB, AGO2, DAXX, ACTC1, IL21R, ZBTB48, EPS8L3,
TRAPPC2, SEMA4A, ADCYAP1R1, NKIRAS2, MOB3B, BLVRA, KBTBD3, ADSS2, CEP43, UVSSA, LHX5, S100A10, DRAM2, ABCC6, CHRNA7, PDE4B, GREB1L, AZIN2, SUCLA2, CAPN3, SRPRB, PHOSPHO1, PNLIPRP1, CPTP, NECAB2,
CCR6, EPPIN, ARF4, METAP1, PDCD6, BRDT, ENDOD1, SLURP1, TLX3, DSTN, ALOX5, RAB9A, KCNC3, SGSM3, KCNA6, CFAP20, IGSF3, DOP1B, MBP, ATP6V1A, CCT7, PSMC6, RTL5, SHISAL2B, DDX39A,
KIAA2013, RTL8C, ACACA, TFPI, SEC31A, ECHS1, TXN, DNAI7, NDUFB5, WFIKKN1, ANTKMT, PPP1R7, TNK2, ZNF827, TRAM2, TEX12, PLA2G4D, WDR74, PGCKA1, SETBP1, CRTAC1, ANGPTL1, PARN, DMAC2, APLNR,
ALPK3, LAPTM4A, RIC3, TAF11, SHANK2, RRAGC, ITFG1, THTPA, JUND, SPATA20, EIF1AY, TMED4, ATP6V0A1, MYOM2, PRKD1, CREBL2, KRT75, FNBP1, SLC38A4, SERINC5, TBC1D12, CDC16, DNMT3B, HHATL, MAP4K4,
OTOG, IER3IP1, ZC3H6, PYCR3, IMP3, FOXI1, YWHAQ, CDK5RAP1, CPT1A, STEAP2, SLC38A1, AKR1E2, MAG, HPX, NACA, LIN54, OCIAD1, KLHL14, GSX2, PIGP, TYW3, AKAP12, CAMSAP3, DDX11, IFT54,
TTC39A, ACSM4, KIF5B, MBD3L1, HMGB4, RUVBL2, ETFRF1, CABP4, TIPARP, PSMD13, IL31RA, COL24A1, PNMA5, HDHD2, GFI1B, SPR, FADS3, HAGHL, AWAT1, IFT46, ACTA1, GTF3C5, YWHAZ, PRKN, HMGCS2,
ANK1, TNFRSF12A, CXCL3, PRSS56, EIF4EBP3, BMP5, AMPH, SEMA4C, APLP1, TP53I13, ETAA1, SLC12A7, LIN9, TSPYL5, FAM111A, UTP15, CFP, GSPT2, C9orf72, SEMA3C, SLIRP, MOB3A, PRELID3A, PHKG2, EPRS1,
ATG16L1, PRDM9, SLC25A37, CANT1, ISCA2, ARRDC2

Low expression (492):
PRRT4, KCTD13, EXOC3L4, POLM, PCED1B, SLC38A11, CENPE, UBTD1, RRH, RAP1B, ATF7IP, TMEM167B, CEMIP, OLFML3, SCYL3, EMILIN1, LYSMD4, RCN3, AGPAT1, GSK3B, ENAM, ASGR2, PDZRN4, MACROH2A1, CHRNE,
WDR83, GPR34, PSMD14, MPLKIP, HOXC10, LNX2, NCKAP5, EPHA10, PRDM16, DNAJB8, TMC8, ELAPOR1, OCEL1, IFFO2, EYA3, NUP107, TSC2, SPAG7, CYP2C8, B2M, FBXO21, BKGD, TTC28, ATAD3A, VOPP1,
ZIC2, GAPVD1, TAGAP, LZTFL1, UACA, ARMCX1, HACL1, SETD3, MRC1, FMO2, EHHADH, NIBAN2, KCNK4, CHRDL1, GRIK2, CD300E, ELL, NAGLU, KY, CHL1, HECA, TIMMDC1, SASH3, CHST9, ANKRD27,
TMEM222, GNAI2, OOEP, ZDHHC14, FZD7, PIK3R2, CYB561, VSIG4, PSD3, RPE, RAC1, TRIM11, PRRG1, FAM133B, COQ10B, AMZ2, SRRT, PSORS1C2, MAFF, MAP10, ARSB, MS4A2, DGKH, MRPS16, UBL7,
OSM, MRI1, LRP1, NNAT, PIP5K1C, PPP1R3C, PARP6, GLYCTK, SDHAF2, POLA2, C5AR2, TIA1, MAPK7, KCNIP3, TNRC18, GNB1, BRWD3, TACC3, CCDC158, LITAF, FAM161B, CSRNP3, MMP28, C3orf70, ERLEC1,
CCDC166, MRPL16, HSD17B12, GRK4, OR1L8, KIRREL1, ITGAL, PROKR1, CDK5R2, SPON1, HSF5, CTU1, PSMB3, RDH5, PUM2, SORCS3, RNF135, UNC13B, EXT2, ETV4, AVEN, NYX, ST14, ETF1, PLEKHA4,
SENP6, CAVIN3, PHF1, SUZ12, FAM81A, GPR39, MLLT3, MTARC1, KCNK18, FYRD1, EIF3C, RPP25L, IMP4, CTPS2, FAT4, DNAJC19, RASSF10, METTL25B, WBP11, NARF, AZI2, RPL22, CARNMT1, MATR3, MEGF6,
PLAGL1, ARMCX6, ARPC5L, LDB2, MSR1, MMP2, CHPF2, MMP12, MACC1, MNT, RGS13, NR2F1, EIF3I, B9D2, CMKLR1, ABCA8, CES3, SLFN12L, FAM167A, RRP7A, GLG1, OSBPL2, TOGARAM2, PRCC, SERPINF2,
AGPAT5, MND1, ELK4, NHLH2, SFRP5, SLC46A3, DERL1, GXYLT1, KLHL28, SNRNP70, PDSS1, AKT2, ECT2, SESN2, POGK, ITM2C, MICOS13, TOR3A, SOWAHD, CLBA1, PTPRZ1, CARD6, NDUFA5, NPEPPS, MAP3K9,
CREB3L4, SERPINB4, SELENOO, PDZD11, PPDPF, BCAP29, DCHS1, OSBPL10, TDP1, ZC3H10, ZNF658, MIF4GD, SMARCAD1, RBM8A, LHPP, TMEM116, CCDC73, PNPLA3, AMOTL2, MYO3A, UBR7, IFNLR1, TMEM174, IGFBP4, ZNF436,
GDAP1L1, TRIM6, SPRY2, CYREN, MFAP3, SLC30A2, FLOT1, PTPN21, CD6, TMEM221, IFRD1, TBCB, C11orf65, HNRNPDL, CPOX, SEMA6B, MPV17L2, NAV2, MINDY2, PALM, EXOC3, AEBP2, DNAI4, NUDT3, KCNQ4,
NEUROD2, NAA35, SLC25A23, CNTROB, RHBDD1, BLNK, VPS37D, SLC27A1, IFRD2, INPP5B, SERTM1, HNRNPU, ALDH7A1, BCLAF1, MRTO4, CREB3L2, CYBB, ENG, DDX18, KCTD12, NOP14, CETN1, RNF114, CHTF8, CSNK1G1,
LRRC43, FLNC, HARBI1, RRS1, RFC1, ENPP1, SLC35G6, REG3A, PCDHGA8, NAGPA, LCN8, NOX4, SH3D19, MCCC2, C15orf40, C11orf68, LDHA, METTL3, BRI3BP, WIPI1, CD79A, DSN1, UQCR11, TSKU, BCO1,
CABP5, TRIM17, TAF4, C9orf78, MTA2, ZNF692, DMRTB1, PHEX, ASRGL1, PABIR1, SMTNL1, BLK, CHST1, SIRAL2, MED25, CFAP44, ASPSCR1, ARCN1, LUC7L3, DCTN5, SOX9, MARK3, PTPN13, PCED1A, TM4SF5,
ATAD1, LTV1, SLC6A1, FKBP11, PPA2, WNT3A, ADRB1, KIF16B, MYOC, TENT5A, SIGLECL1, SLC35C1, SLC30A1, B9D1, SYT17, INO80, OTOP1, TMBIM6, KCTD11, KIF1C, GIT2, FAM20A, SLC35F4, MATN4, C6orf141,
SIKE1, PRKCG, GGA1, PGPEP1, BCL7A, PLCL2, SMIM24, SAMD14, PACSIN1, RASSF9, DNAJC28, CNIH4, ARK2N, AMBRA1, ZNF646, F3, GAL3ST2, OR2AG1, CDK5RAP3, POLR1D, CDCA2, SMYD5, MPP2, BBS9, SVEP1,
ARHGAP31, THOC1, MRPL40, NTMT1, BCAR3, CSF3R, ADIPOQ, ZMYND10, SPACA9, DEF8, MTCL1, MISP, CCDC9, POSTN, LRRTM1, PROK2, ANKRD26, EFNA1, TFEB, TSPAN5, IQCB1, IGFBP2, EDNRB, EPHA5, GNAQ,
ARHGAP9, AREG, OVGP1, HTRA3, ACOT2, HMGN1, ABR, SYS1, TXNL4A, LARGE2, RIMBP2, FKBP1A, ZNF445, PRDM11, AZGP1, ARHGAP23, CA13, MMP10, CIRBP, OGDH, PCBP4, DAPP1, TMED7, RIMS2, MRPL36,
CTCF, RAB3A, CTDSPL2, NFKBIL1, CSRP2, SRPK2, FAM13C, IRF2, CDC23, THYN1, GCAT, GPX8, KCNK2, EIF3M, ARL13B, TAF6L, VPS33B, CRELD2, TMEM86A, MAMDC2, PSD2, CARS1, TREH, SDR9C7, HIPK1,
SOBP, KCNK16, DCAF12, CXXC1, RABIF, RPTOR, C1QTNF4, PCDHGA5, ATP6V0D1, IRF2BP1, SIX5, MAFB, NUSAP1, MED13L, NCALD, GNB1L, ERLIN2
